# negative regulation of myoblast differentiation

Organism: Xenopus laevis
Source: Gene Ontology annotations
Aspect: biological process
Evidence codes: IEA electronic annotation

Any process that stops, prevents, or reduces the frequency, rate or extent of myoblast differentiation. A myoblast is a mononucleate cell type that, by fusion with other myoblasts, gives rise to the myotubes that eventually develop into skeletal muscle fibers.

Genes annotated directly (2):
- ankrd2.L (ankyrin repeat domain 2 (stretch responsive muscle) L homeolog): acts upstream of or within, IEA
- ankrd2.S (ankyrin repeat domain 2 (stretch responsive muscle) S homeolog): acts upstream of or within, IEA

Identifier: GO:0045662
Synonyms: down regulation of myoblast differentiation; down-regulation of myoblast differentiation; downregulation of myoblast differentiation
Parent terms: is a negative regulation of cell differentiation; is a regulation of myoblast differentiation
Regulates: negatively regulates myoblast differentiation
